Organism: Rattus norvegicus
Source: Gene Ontology annotations
Aspect: cellular component
Evidence codes: IBA biological aspect of ancestor; IEA electronic annotation; ISO sequence orthology; ISS sequence or structural similarity

Genes annotated directly (4):
- Pih1d1 (PIH1 domain containing 1): part of, IBA; IEA; ISO
- Rpap3 (RNA polymerase II associated protein 3): part of, ISO
- Ruvbl1 (RuvB-like AAA ATPase 1): part of, ISS; IBA; ISO
- Ruvbl2 (RuvB-like AAA ATPase 2): part of, IEA; ISO

GO term: R2TP complex
A highly conserved protein complex comprised of two ATP-dependent DNA helicases (Rvb1p and Rvb2p in yeast, Pontin52 and Reptin52 in humans), Pih1p in yeast or PIH1D1 in humans, and Tah1 in yeast or RPAP3 in humans. The complex associates with Hsp90 and is thought to have a role in assembly of large protein or protein/nucleic acid complexes. In this role it is involved in multiple processes such as box C/D snoRNP biogenesis, phosphatidylinositol-3 kinase-related protein kinase (PIKK) signaling, RNA polymerase II assembly, and others.
Identifier: GO:0097255
Parent terms: is a protein-containing complex
